Curated Gene Ontology annotations of one organism
Evidence codes: IDA direct assay

voltage-gated sodium channel activity (molecular function, GO:0005248)
- Q6TMY8 (Ion transport domain-containing protein): enables, IDA PMID:14665618

sodium ion transport (biological process, GO:0006814)
- Q6TMY8: involved in, IDA PMID:14665618

Organism: Ruegeria pomeroyi
